anaphase-promoting complex
Homo sapiens, Gene Ontology annotations

A ubiquitin ligase complex that degrades mitotic cyclins and anaphase inhibitory protein, thereby triggering sister chromatid separation and exit from mitosis. Substrate recognition by APC occurs through degradation signals, the most common of which is termed the Dbox degradation motif, originally discovered in cyclin B.

Identifier: GO:0005680
Synonyms: anaphase promoting complex; cyclosome
Parent terms: is a nuclear ubiquitin ligase complex; is a cullin-RING ubiquitin ligase complex
Aspect: cellular component
Evidence codes: IBA biological aspect of ancestor; IDA direct assay; IEA electronic annotation; IPI physical interaction; NAS non-traceable author statement; TAS traceable author statement

Genes annotated directly (22):
- UBE2C (ubiquitin conjugating enzyme E2 C): part of, IDA PMID:16413484; IDA PMID:18485873; IDA PMID:19822757
- ANAPC5 (anaphase promoting complex subunit 5): part of, IDA PMID:16364912; IPI PMID:27120157; NAS PMID:27120157; IEA; 1 more
- CDC26 (cell division cycle 26): part of, IDA PMID:10922056; IDA PMID:16364912; IPI PMID:27120157; NAS PMID:27120157; 2 more
- ANAPC16 (anaphase promoting complex subunit 16): part of, IDA PMID:20360068; IPI PMID:27120157; NAS PMID:27120157; IEA; 1 more
- ANAPC1 (anaphase promoting complex subunit 1): part of, IDA PMID:16364912; IPI PMID:27120157; NAS PMID:27120157; IEA; 1 more
- CDC23 (cell division cycle 23): part of, IDA PMID:14657031; IDA PMID:16364912; IDA PMID:21926987; IPI PMID:27120157; 4 more
- CDC16 (cell division cycle 16): part of, IDA PMID:16364912; IDA PMID:21926987; IPI PMID:27120157; NAS PMID:27120157; 1 more
- ANAPC10 (anaphase promoting complex subunit 10): part of, IDA PMID:10318877; IDA PMID:16364912; IDA PMID:21926987; IPI PMID:27120157; 3 more
- ANAPC4 (anaphase promoting complex subunit 4): part of, IDA PMID:16364912; IDA PMID:21926987; IPI PMID:27120157; NAS PMID:27120157; 2 more
- CDC20B (cell division cycle 20B): part of, IBA
- MAD2L2 (mitotic arrest deficient 2 like 2): colocalizes with, IDA PMID:11459825
- ANAPC7 (anaphase promoting complex subunit 7): part of, IDA PMID:16364912; IDA PMID:21926987; IPI PMID:27120157; NAS PMID:27120157; 2 more
- ANAPC11 (anaphase promoting complex subunit 11): part of, IDA PMID:11739784; IDA PMID:16364912; IDA PMID:21926987; IPI PMID:27120157; 3 more
- CUL7 (cullin 7): part of, NAS PMID:12481031
- ANAPC2 (anaphase promoting complex subunit 2): part of, IDA PMID:16364912; IPI PMID:27120157; NAS PMID:27120157; IBA
- FZR1 (fizzy and cell division cycle 20 related 1): part of, NAS PMID:27120157; IBA
- ANAPC15 (anaphase promoting complex subunit 15): part of, IDA PMID:21926987; IPI PMID:27120157; NAS PMID:27120157; IEA; 1 more
- UBE2S (ubiquitin conjugating enzyme E2 S): part of, IDA PMID:19822757
- CDC20 (cell division cycle 20): colocalizes with, IDA PMID:11459825 | part of, IDA PMID:14743218; NAS PMID:27120157; IBA
- CDC27 (cell division cycle 27): part of, IDA PMID:16364912; IDA PMID:21926987; IPI PMID:27120157; NAS PMID:27120157; 1 more
- BUB1B (BUB1 mitotic checkpoint serine/threonine kinase B): part of, TAS PMID:10477750
- ANAPC13 (anaphase promoting complex subunit 13): part of, IDA PMID:16364912; IPI PMID:27120157; NAS PMID:27120157; IEA; 1 more
